Gene set: negative regulation of developmental growth (GO:0048640)
Species: Caenorhabditis elegans
Database: WormEnrichr library Coexpression Predicted GO Biological Process 2018
Set type: genes predicted for the term from their co-expression with genes already linked to it

Genes (195):
unc-103 tmc-1 kin-29 catp-7 abts-3 qui-1 lin-2 pde-1 pck-1 egl-10 inx-16 vab-19 haf-9 fozi-1 atgp-1 lin-14 haf-4 dre-1 Y92H12A.2 strt-10 smp-2 cfi-1 fut-8 ceh-18 trp-2
mef-2 gpcp-1 dop-2 unc-77 jac-1 mgl-3 unc-70 mlk-1 jnk-1 olrn-1 gbb-2 unc-10 jph-1 nlp-14 unc-41 egl-19 mca-3 mans-2 dep-1 lin-18 mgl-2 eps-8 plc-1 cab-1 tax-6
cccp-1 unc-104 T04B8.5 soc-2 nhx-8 unc-16 K02F3.2 eat-4 daf-5 sma-10 pat-2 unc-58 zfh-2 nhl-1 unc-79 pdfr-1 kin-2 nkb-1 unc-82 ace-2 unc-36 bug-1 tub-2 ZC190.4 nep-2
kcc-2 C14H10.3 deb-1 C37C3.2 unc-49 adt-2 rbf-1 pde-4 gpa-7 tom-1 kin-1 lrp-1 camt-1 aex-3 unc-2 nlg-1 lfe-2 abt-2 mrp-1 nkb-3 unc-14 alp-1 unc-13 gar-2 unc-32
unc-80 unc-7 pept-3 C38H2.2 famk-1 lgc-39 ncx-4 itr-1 cpz-2 exc-7 gon-1 mbl-1 myrf-1 egl-2 gcy-28 ubc-17 unc-18 unc-68 tbc-17 frm-3 hif-1 madf-9 unc-31 slo-2 F54D1.6
egl-15 dgk-1 trak-1 ptp-3 acy-3 blmp-1 gap-1 unc-83 sma-9 unc-53 R07E3.1 nca-2 gcy-12 eat-6 rbc-1 gon-2 unc-9 pde-6 unc-64 marc-5 hda-4 cdka-1 unc-44 apa-2 rig-6
syd-1 dop-5 cha-1 cpna-1 tank-1 bar-1 twk-39 ckr-2 gbb-1 zoo-1 par-1 klc-2 got-1.2 unc-43 dlk-1 saeg-1 fbxl-1 egl-8 aat-5 grk-2 F21D12.3 ccb-1 rimb-1 lgc-50 clip-1
mec-1 kcc-1 dyn-1 shn-1 scd-2 trk-1 B0198.3 slo-1 tat-2 unc-73 cca-1 ptl-1 cpna-5 ncr-1 npr-28 lgc-56 klf-1 tpa-1 lin-59 ida-1
